Structure: sensillum of sacculus chamber I
Species: Drosophila melanogaster
Database: Alliance of Genome Resources curated wild-type expression
Description: Sensillum of chamber I of the sacculus of the antenna (Shanbhag et al., 1995). It is devoid of pores, has no socket at the base and gradually tapers at the distal end, which has an irregularly-sculpted surface (Shanbhag et al., 1995). It houses the sensory dendrites of two hygrosensory neurons, expressing Ir40a and Ir68a (Shanbhag et al., 1995; Marin et al., 2020). Some of these sensilla additionally house one thermosensory neuron, expressing Ir21a (Shanbhag et al., 1995; Marin et al., 2020).
Identifier: FBbt:00004184
Synonyms: basiconic sensillum of sacculus; no-pore basiconic sensillum; no-pore sensilla basiconica; np-SB
Parent terms: is a hygrosensitive sensory organ; is a sensillum of sacculus; part of chamber I of sacculus

Genes expressed here (3):
- Ir40a (Ionotropic receptor 40a): (adult stage, in situ reporter) PMID:21940430; (adult stage, in situ reporter) PMID:27161501
- Ir25a (Ionotropic receptor 25a): (adult stage, immunohistochemistry) PMID:21220098; (adult stage, in situ reporter) PMID:27161501; 1 more
- Ir21a (Ionotropic receptor 21a): (adult stage, in situ reporter) PMID:21940430; (adult stage, in situ reporter) PMID:27161501
